Gene set: TG(20:0/18:3(9Z,12Z,15Z)/24:1(15Z))
Species: Homo sapiens
Database: Harmonizome dataset HMDB Metabolites of Enzymes
Link: http://www.hmdb.ca/metabolites/HMDB46085
Set type: metabolite
Association: protein-metabolite associations by manual literature curation
Measurement: association by literature curation

Genes (34):
- LPL (lipoprotein lipase)
- PNLIPRP2 (pancreatic lipase related protein 2 (gene/pseudogene))
- DGAT2 (diacylglycerol O-acyltransferase 2)
- P4HB (prolyl 4-hydroxylase subunit beta)
- MOGAT1 (monoacylglycerol O-acyltransferase 1)
- CD36 (CD36 molecule (CD36 blood group))
- APOA4 (apolipoprotein A4)
- LIPG (lipase G, endothelial type)
- CPT1A (carnitine palmitoyltransferase 1A)
- DGAT1 (diacylglycerol O-acyltransferase 1)
- MGLL (monoglyceride lipase)
- MTTP (microsomal triglyceride transfer protein)
- CETP (cholesteryl ester transfer protein)
- APOC3 (apolipoprotein C3)
- APOE (apolipoprotein E)
- APOA5 (apolipoprotein A5)
- CEL (carboxyl ester lipase)
- MOGAT3 (monoacylglycerol O-acyltransferase 3)
- CPT2 (carnitine palmitoyltransferase 2)
- MOGAT2 (monoacylglycerol O-acyltransferase 2)
- APOA1 (apolipoprotein A1)
- LIPC (lipase C, hepatic type)
- SLC27A1 (solute carrier family 27 member 1)
- LIPF (lipase F, gastric type)
- PNLIPRP1 (pancreatic lipase related protein 1)
- APOB (apolipoprotein B)
- CES1 (carboxylesterase 1)
- PNPLA4 (patatin like domain 4, phospholipase and triacylglycerol lipase)
- PNLIP (pancreatic lipase)
- LIPE (lipase E, hormone sensitive type)
- PNPLA3 (patatin like domain 3, 1-acylglycerol-3-phosphate O-acyltransferase)
- CPT1B (carnitine palmitoyltransferase 1B)
- PLB1 (phospholipase B1)
- LIPA (lipase A, lysosomal acid type)
